GO term: G1/S transition of mitotic cell cycle
Species: Xenopus tropicalis
Database: Gene Ontology annotations
Description: The mitotic cell cycle transition by which a cell in G1 commits to S phase. The process begins with the build up of G1 cyclin-dependent kinase (G1 CDK), resulting in the activation of transcription of G1 cyclins. The process ends with the positive feedback of the G1 cyclins on the G1 CDK which commits the cell to S phase, in which DNA replication is initiated.
Identifier: GO:0000082
Parent terms: is a mitotic cell cycle phase transition; is a cell cycle G1/S phase transition
Aspect: biological process
Evidence codes: IBA biological aspect of ancestor; IEA electronic annotation

Genes annotated directly (1):
- skp2 (S-phase kinase-associated protein 2, E3 ubiquitin protein ligase): acts upstream of or within, IEA

Genes annotated directly: involved in, IBA (27):
- cacul1 (CDK2-associated, cullin domain 1)
- ccna1 (cyclin A1)
- ccna2 (cyclin A2)
- ccnb1 (cyclin B1)
- ccnb1.2 (cyclin B1 gene 2)
- ccnb2 (cyclin B2)
- ccnb3 (cyclin B3)
- ccnb5 (cyclin B5)
- ccnd1 (cyclin D1)
- ccndx (cyclin Dx)
- ccne1 (cyclin E1)
- ccne2 (cyclin E2)
- ccnf (cyclin F)
- ccni (cyclin I)
- ccni2 (cyclin I family, member 2)
- ccnj (cyclin J)
- ccno (cyclin O)
- ccnp (cyclin P)
- cdkn1b (cyclin-dependent kinase inhibitor 1B (p27, Kip1))
- gpr132 (G protein-coupled receptor 132)
- lats1 (large tumor suppressor kinase 1)
- lats2 (large tumor suppressor kinase 2)
- plk2 (polo-like kinase 2)
- ppp6c (protein phosphatase 6, catalytic subunit)
- ripply2 (ripply transcriptional repressor 2)
- spdya (speedy/RINGO cell cycle regulator family member A)
- usp37 (ubiquitin specific peptidase 37)
